Organism: Candida albicans SC5314
Source: Gene Ontology annotations
Aspect: biological process
Evidence codes: IMP mutant phenotype

Genes annotated directly (3):
- CDC42 (Rho family GTPase): acts upstream of or within, IMP PMID:40531863
- CEK1 (mitogen-activated serine/threonine-protein kinase): acts upstream of or within, IMP PMID:40531863
- NUM11: acts upstream of or within, IMP PMID:40531863

GO term: cell wall modification
The series of events leading to chemical and structural alterations of an existing cell wall that can result in loosening, increased extensibility or disassembly.
Identifier: GO:0042545
Parent terms: is a cell wall organization
